Organism: Homo sapiens
Source: LncTarD

Positively regulated targets (1):
- EGFR (epidermal growth factor receptor): Tongue cancer, apoptosis process(-);cell proliferation(+); PMID 29138845

Regulator (lncRNA or gene): Lnc-EGFR (EGFR interacting lncRNA)
